Organism: Homo sapiens
Source: DSigDB
Evidence: PubChem bioassay activity

Targets (6):
- DRD1 (dopamine receptor D1)
- DNMT1 (DNA methyltransferase 1)
- IL1B (interleukin 1 beta)
- CFTR (CF transmembrane conductance regulator)
- NR3C1 (nuclear receptor subfamily 3 group C member 1): Ratio Potency (uM) 0.00291709 uM; Potency 0.0035 uM; Ratio Potency (uM) 0.00695572 uM
- AR (androgen receptor): Ratio Potency (uM) 0.001 uM; Ratio Potency (uM) 0.00203708 uM; Potency 0.0023 uM; Potency 0.0069 uM

Compound: fluorometholone
